ZNF571 (zinc finger protein 571)
Homo sapiens, ChEA3, Enrichr query co-occurrence library

Content: the 300 genes that most often appear with the factor in gene lists submitted for enrichment analysis

Co-occurring genes (299):
EGR1, ZNF570, ZNF420, ZNF529, ZNF540, ZNF569, NCOA3, ZFP30, ZNF573, CXCL10, ZNF345, COLEC11, ZNF585A, ZNF461, BHLHE40, ZNF568, ZNF566, ZNF404, ZNF14, ZNF585B, ZNF260, LRIG1, ZNF606, ZNF567, ZNF829,
ZNF91, ZNF184, FOS, DDIT4, ZNF607, ZNF302, ZNF493, ZNF793, IFIT1, ZNF227, ZNF790, CADPS2, ZNF83, DDR2, ZNF10, ZNF235, VSIG2, ZNF383, RGS2, PXDN, ZFP82, RORA, SGK1, ZNF615, ZFP37,
ARRDC4, ZNF610, HOOK2, IFI44L, ZNF382, TXNIP, ZNF43, ARHGAP42, ZNF527, ZNF681, IFIT3, KLHL24, SMIM29, ZNF180, JUN, IFIT2, ZNF667, ZNF331, ZFP14, ZNF577, ZNF432, ZNF470, KLF4, BIRC3, ZNF300,
ZNF254, ZNF136, ADM, ZNF583, ZNF844, PCDHB16, JMY, PLAG1, FZD9, H2AC6, HOOK1, HHAT, CPA4, ZNF112, ABCB1, ZNF226, ZNF506, ZNF253, ZNF682, NR4A2, AURKB, ZNF30, MTUS1, DUSP5, ZNF256,
LCOR, SGK3, PMAIP1, ZNF45, ZNF350, ZNF415, SATB1, CREBRF, PDE4DIP, PGF, ERO1B, ZNF268, ZNF329, CXCR4, CXCL8, ZNF84, ZNF502, ZNF875, ZFP28, PSD3, FGFR1, ZNF320, FOSB, HYAL1, PIK3R1,
MX1, ZNF354A, ZNF680, ZNF285, ATF3, PIGU, SLC7A11, NR4A3, ZFP3, CYP1B1, TRIM22, ZNF93, ZNF439, HECA, ZBTB10, TNFAIP3, CMPK2, ATF7IP2, ZNF616, ZC3H6, THBS1, ARRDC3, VCAN, ZNF675, ZNF528,
ZNF879, ZNF222, ZNF181, ZNF443, ZNF850, PDPK1, EPHA4, DUSP10, SERPINB8, CHD6, IFI44, ID3, ZNF708, NFIA, ZNF711, NR1D2, ZNF267, VLDLR, PLEKHA1, NR3C2, POPDC1, ARID5B, GATD3, BRWD1, TCF7L2,
ZNF600, MAFB, ASNS, DDX60, DLEC1, ZFP69B, ZNF614, PRNP, GEM, ZNF140, ZNF780B, ZNF224, ZNF266, SAMD9, JUNB, RGS16, DDIT3, SOX9, TRPS1, ZNF468, ZNF141, ZNF283, IFI6, NBEA, PRKCSH,
SAMD9L, CITED2, CLK4, ID2, FEM1C, ZNF763, ZNF44, PTP4A3, SNX16, MLF2, ZNF33B, JAG1, ZFP36, ZMAT1, EGR2, IRF1, BCL6, ZNF559, ZNF813, KIT, PLSCR4, SOX4, NEURL1, ZNF248, ZNF550,
ZNF117, FANCA, POLI, PMEPA1, DST, NEBL, XK, VEGFA, MAP3K8, ZNF510, ZNF85, SERPINI1, RIGI, PAIP2B, POLR1G, BTG1, PLK2, ZBTB20, ZNF419, ZNF426, LPAR1, DUSP4, LGALSL, ANXA1, ZNF107,
ZNF234, TP53INP1, ZNF223, ZNF221, POLR1B, ZSCAN18, SESN1, MYLIP, QPCT, ZNF138, IKZF2, ISG15, PRSS23, CCND1, IGFBP3, SLFN5, EGR3, TGIF1, ZNF880, PLPPR3, SLC16A14, ZNF292, TLR3, NAP1L3, PHLDA1,
FILIP1L, RNF141, ZNF709, ZNF430, NABP1, SYTL2, TOGARAM1, GKAP1, EPSTI1, SRCAP, RETREG1, ZBED8, CCN2, FAT4, LGALS13, BCL11A, GNPDA1, ZSCAN12, ENC1, MAFF, KLF9, ZNF239, CDKN2AIP, PGAP1
